Compounds and their targets, Probes & Drugs
Organism: Homo sapiens

PD190986: SCN9A (biochemical pActivity 7.96)
PD191110: SCN9A (biochemical pActivity 7.96)
PD191120: SCN9A (biochemical pActivity 7.96)
PD191245: SCN9A (biochemical pActivity 7.96)
PD191246: SCN9A (biochemical pActivity 7.96)
PD191349: SCN9A (biochemical pActivity 7.96)
PD190476: SCN9A (biochemical pActivity 7.96; cellular pActivity 7.96)
PD189888: SCN9A (biochemical pActivity 8.0)
PD190040: SCN9A (biochemical pActivity 8.0)
PD190206: SCN9A (biochemical pActivity 8.0)
PD190602: SCN9A (biochemical pActivity 8.0)
PD190983: SCN9A (biochemical pActivity 8.0)
PD191111: SCN9A (biochemical pActivity 8.0)
PD191112: SCN9A (biochemical pActivity 8.0)
PD191348: SCN9A (biochemical pActivity 8.0)
PD189399: SCN9A (biochemical pActivity 8.0); SCN5A (biochemical pActivity 5.14)
PD191347: SCN9A (biochemical pActivity 8.02)
PD191244: SCN9A (biochemical pActivity 8.03)
PD191455: SCN9A (biochemical pActivity 8.04)
PD189281: SCN9A (biochemical pActivity 8.05)
PD191795: SCN9A (biochemical pActivity 8.05; cellular pActivity 8.05)
PD191797: SCN9A (biochemical pActivity 8.05; cellular pActivity 8.05)
PD191803: SCN9A (biochemical pActivity 8.05; cellular pActivity 8.05)
PD189905: SCN9A (biochemical pActivity 8.06)
PD190478: SCN9A (biochemical pActivity 8.06; cellular pActivity 8.06)
PD190706: SCN9A (biochemical pActivity 8.07)
PD190999: SCN9A (biochemical pActivity 8.07; cellular pActivity 8.07)
PD190849: SCN9A (biochemical pActivity 8.08)
PD190719: SCN9A (biochemical pActivity 8.09; cellular pActivity 8.07)
PD192283: SCN9A (biochemical pActivity 8.0; cellular pActivity 8.0)
PD191596: SCN9A (biochemical pActivity 8.0; cellular pActivity 8.0); CYP2C9 (biochemical pActivity 7.11)
PD191626: SCN9A (biochemical pActivity 8.0; cellular pActivity 8.12)
PD190720: SCN9A (biochemical pActivity 8.1)
PD190847: SCN9A (biochemical pActivity 8.1)
PD189887: SCN9A (biochemical pActivity 8.11)
PD191251: SCN9A (biochemical pActivity 8.11)
PD191628: SCN9A (biochemical pActivity 8.11; cellular pActivity 8.11)
PD189891: SCN9A (biochemical pActivity 8.12)
PD190612: SCN9A (biochemical pActivity 8.12)
PD192060: SCN9A (biochemical pActivity 8.12; cellular pActivity 8.12)
